Organism: Drosophila melanogaster
Source: FlyEnrichr library GO Biological Process GeneRIF
Set type: genes linked to the term through PubMed papers that mention both

Genes (10):
- BubR1 (Bub1-related kinase)
- fzy (fizzy)
- gammaTub37C (gamma-Tubulin at 37C)
- mad2 (mad2)
- Mps1 (Monopolar spindle 1)
- msps (mini spindles)
- polo (polo)
- rod (rough deal)
- Spc105R (Spc105-related)
- SRPK (SR Protein Kinase)

Set: meiotic spindle assembly checkpoint (GO:0033316)
